Organism: Homo sapiens
Source: miEAA, miRTarBase mature

microRNAs (100):
hsa-miR-4423-5p hsa-miR-766-3p hsa-miR-449a hsa-miR-1267 hsa-miR-20b-3p hsa-miR-195-5p hsa-miR-106a-3p hsa-miR-3652 hsa-miR-548w hsa-miR-34b-3p hsa-miR-548au-5p hsa-miR-301a-3p hsa-miR-15b-5p hsa-miR-548a-5p hsa-miR-3910 hsa-miR-25-3p hsa-miR-513b-3p hsa-miR-125a-3p hsa-miR-548d-5p hsa-miR-449b-5p hsa-miR-5197-5p hsa-miR-1306-3p hsa-miR-4695-3p hsa-miR-320a-3p hsa-miR-548c-5p
hsa-miR-6878-3p hsa-miR-454-3p hsa-miR-3622b-5p hsa-miR-559 hsa-miR-1-5p hsa-miR-367-5p hsa-miR-216a-5p hsa-miR-34b-5p hsa-miR-216b-5p hsa-miR-34a-5p hsa-miR-504-3p hsa-miR-548ab hsa-miR-130b-3p hsa-miR-5691 hsa-miR-4295 hsa-miR-6805-3p hsa-miR-616-3p hsa-miR-545-3p hsa-miR-548ay-5p hsa-miR-3973 hsa-miR-3135b hsa-miR-548ak hsa-miR-548ar-5p hsa-miR-744-3p hsa-miR-3714
hsa-miR-548j-5p hsa-miR-613 hsa-miR-3137 hsa-miR-1307-3p hsa-miR-486-5p hsa-miR-497-5p hsa-miR-6501-5p hsa-miR-130a-3p hsa-miR-3666 hsa-miR-29a-3p hsa-miR-302a-3p hsa-miR-1-3p hsa-miR-4638-5p hsa-miR-483-3p hsa-miR-4430 hsa-miR-6821-3p hsa-miR-6741-3p hsa-miR-24-3p hsa-miR-548y hsa-miR-6790-3p hsa-miR-711 hsa-miR-124-3p hsa-miR-764 hsa-miR-548ad-5p hsa-miR-155-5p
hsa-miR-548ap-5p hsa-miR-548bb-5p hsa-miR-640 hsa-miR-548h-5p hsa-miR-3934-5p hsa-miR-539-5p hsa-miR-1471 hsa-miR-431-5p hsa-miR-548b-5p hsa-miR-548as-5p hsa-miR-206 hsa-miR-548am-5p hsa-miR-548ae-5p hsa-miR-506-3p hsa-miR-4284 hsa-miR-122-5p hsa-miR-301b-3p hsa-miR-34c-5p hsa-miR-548aq-5p hsa-miR-193b-3p hsa-miR-378a-5p hsa-miR-548o-5p hsa-miR-3194-3p hsa-miR-145-5p hsa-miR-548i

microRNA set: CDK4
